Phenotype: trunk abnormally curved dorsally
Species: Xenopus laevis
Database: Xenbase phenotype annotations
Description: Any abnormal trunk that is curved dorsally.
Identifier: XPO:0103600
Synonyms: curved dorsal trunk

Genes whose perturbation gives this phenotype (2):
- lef1.L (lymphoid enhancer binding factor 1 L homeolog): morpholino injection PMID:16291789
- lef1.S (lymphoid enhancer binding factor 1 S homeolog): morpholino injection PMID:16291789
